integrin alphav-beta6 complex
Homo sapiens, Harmonizome dataset COMPARTMENTS Text-mining Protein Localization Evidence Scores

An integrin complex that comprises one alphav subunit and one beta6 subunit. (Gene Ontology, GO_0034685)

Set type: cellular component
Association: protein-cellular component associations from automated text-mining of biomedical literature
Measurement: association by text-mining

Genes (30):
TGFB1, TNC, FN1, ITGAV, MMP26, MAP3K1, MMP9, TGFB3, ITGB6, MMP19, LPAR2, MMP25, MMP13, SOS1, MMP3, SMAD4, FMOD, S100A8, SEBOX, MMP10, LUM, S100A4, IL1B, MMP2, PSMC6,
MMP8, S100A9, PTGS2, BGN, KRT19
